Organism: Homo sapiens
Source: Human Protein Atlas

Genes (86):
- AADACL3 (arylacetamide deacetylase like 3): (cancer enhanced, 2.1 nTPM)
- ADAMTSL4 (ADAMTS like 4): (cancer enhanced, 39.1 nTPM)
- AKR1C2 (aldo-keto reductase family 1 member C2): (group enriched, 359.3 nTPM)
- ALDH1L1 (aldehyde dehydrogenase 1 family member L1): (cancer enhanced, 16.3 nTPM)
- ANKRD65 (ankyrin repeat domain 65): (cancer enhanced, 21.1 nTPM)
- ATP1A4 (ATPase Na+/K+ transporting subunit alpha 4): (group enriched, 2.5 nTPM)
- BMP3 (bone morphogenetic protein 3): (cancer enhanced, 2.9 nTPM)
- BTBD16 (BTB domain containing 16): (cancer enhanced, 4.2 nTPM)
- CAPN6 (calpain 6): (cancer enhanced, 5.7 nTPM)
- CAPNS2 (calpain small subunit 2): (group enriched, 6.3 nTPM)
- CASQ1 (calsequestrin 1): (cancer enhanced, 2.8 nTPM)
- CEACAM7 (CEA cell adhesion molecule 7): (cancer enhanced, 2.3 nTPM)
- CHP2 (calcineurin like EF-hand protein 2): (cancer enhanced, 6.8 nTPM)
- CLCA4 (chloride channel accessory 4): (cancer enriched, 10.1 nTPM)
- COMP (cartilage oligomeric matrix protein): (group enriched, 6.7 nTPM)
- CRCT1 (cysteine rich C-terminal 1): (cancer enhanced, 6.6 nTPM)
- CSF3 (colony stimulating factor 3): (cancer enhanced, 35.5 nTPM)
- CST5 (cystatin D): (cancer enhanced, 2.0 nTPM)
- CST6 (cystatin E/M): (cancer enhanced, 187.9 nTPM)
- CXCL11 (C-X-C motif chemokine ligand 11): (cancer enhanced, 6.2 nTPM)
- CYP1A1 (cytochrome P450 family 1 subfamily A member 1): (cancer enhanced, 53.3 nTPM)
- CYP4B1 (cytochrome P450 family 4 subfamily B member 1): (group enriched, 12.1 nTPM)
- DIO2 (iodothyronine deiodinase 2): (cancer enhanced, 95.8 nTPM)
- DRD1 (dopamine receptor D1): (cancer enhanced, 1.1 nTPM)
- DSC3 (desmocollin 3): (group enriched, 21.2 nTPM)
- DSG1 (desmoglein 1): (cancer enhanced, 1.4 nTPM)
- DUOXA1 (dual oxidase maturation factor 1): (group enriched, 8.0 nTPM)
- FABP4 (fatty acid binding protein 4): (group enriched, 168.0 nTPM)
- FPR2 (formyl peptide receptor 2): (group enriched, 2.8 nTPM)
- GATA3 (GATA binding protein 3): (group enriched, 54.4 nTPM)
- GDPD2 (glycerophosphodiester phosphodiesterase domain containing 2): (cancer enhanced, 6.2 nTPM)
- GJA5 (gap junction protein alpha 5): (cancer enhanced, 23.9 nTPM)
- GJB6 (gap junction protein beta 6): (group enriched, 34.8 nTPM)
- GKN1 (gastrokine 1): (cancer enriched, 18.4 nTPM)
- GPAT2 (glycerol-3-phosphate acyltransferase 2, mitochondrial): (cancer enhanced, 17.6 nTPM)
- GPR78 (G protein-coupled receptor 78): (group enriched, 5.1 nTPM)
- HCAR2 (hydroxycarboxylic acid receptor 2): (cancer enhanced, 21.1 nTPM)
- HCAR3 (hydroxycarboxylic acid receptor 3): (cancer enhanced, 7.3 nTPM)
- HEPHL1 (hephaestin like 1): (group enriched, 4.7 nTPM)
- HSD3B1 (hydroxy-delta-5-steroid dehydrogenase, 3 beta- and steroid delta-isomerase 1): (cancer enhanced, 15.5 nTPM)
- IFNK (interferon kappa): (cancer enriched, 3.7 nTPM)
- IGFL1 (IGF like family member 1): (cancer enhanced, 30.2 nTPM)
- IVL (involucrin): (cancer enhanced, 46.5 nTPM)
- KCNH5 (potassium voltage-gated channel subfamily H member 5): (cancer enhanced, 1.4 nTPM)
- KCNJ15 (potassium inwardly rectifying channel subfamily J member 15): (cancer enhanced, 22.2 nTPM)
- KL (klotho): (cancer enhanced, 2.0 nTPM)
- KLHDC7B (kelch domain containing 7B): (cancer enhanced, 5.5 nTPM)
- KRT1 (keratin 1): (group enriched, 10.9 nTPM)
- LAMB4 (laminin subunit beta 4): (group enriched, 2.8 nTPM)
- LYPD2 (LY6/PLAUR domain containing 2): (cancer enhanced, 10.3 nTPM)
- MMP12 (matrix metallopeptidase 12): (cancer enhanced, 1.7 nTPM)
- MUC4 (mucin 4, cell surface associated): (cancer enhanced, 3.4 nTPM)
- NIPAL4 (NIPA like domain containing 4): (cancer enhanced, 10.5 nTPM)
- ODAPH (odontogenesis associated phosphoprotein): (cancer enhanced, 8.8 nTPM)
- OVCH2 (ovochymase 2): (cancer enhanced, 2.6 nTPM)
- PLA2G2F (phospholipase A2 group IIF): (cancer enriched, 6.8 nTPM)
- PSG9 (pregnancy specific beta-1-glycoprotein 9): (group enriched, 6.6 nTPM)
- RAD21L1 (RAD21 cohesin complex component like 1): (cancer enhanced, 1.2 nTPM)
- REN (renin): (group enriched, 22.1 nTPM)
- RFPL4AL1 (ret finger protein like 4A like 1): (cancer enhanced, 1.5 nTPM)
- SACK1C (scaffolding CK1 anchoring protein C): (group enriched, 1.2 nTPM)
- SERPINB13 (serpin family B member 13): (group enriched, 9.3 nTPM)
- SHISA3 (shisa family member 3): (cancer enhanced, 18.1 nTPM)
- SIGLEC6 (sialic acid binding Ig like lectin 6): (group enriched, 7.8 nTPM)
- SLC1A6 (solute carrier family 1 member 6): (cancer enhanced, 8.1 nTPM)
- SLC2A2 (solute carrier family 2 member 2): (cancer enhanced, 4.6 nTPM)
- SNX31 (sorting nexin 31): (cancer enriched, 5.8 nTPM)
- SOST (sclerostin): (cancer enhanced, 12.3 nTPM)
- SPANXB1 (SPANX family member B1): (cancer enhanced, 48.2 nTPM)
- SPRR3 (small proline rich protein 3): (cancer enhanced, 54.4 nTPM)
- SSX4 (SSX family member 4): (cancer enhanced, 11.6 nTPM)
- SSX4B (SSX family member 4B): (group enriched, 4.3 nTPM)
- SYT8 (synaptotagmin 8): (cancer enhanced, 15.3 nTPM)
- TMPRSS11E (transmembrane serine protease 11E): (cancer enhanced, 8.2 nTPM)
- TNNI2 (troponin I2, fast skeletal type): (cancer enhanced, 8.0 nTPM)
- TNNT3 (troponin T3, fast skeletal type): (group enriched, 16.3 nTPM)
- TRIM31 (tripartite motif containing 31): (cancer enhanced, 9.8 nTPM)
- UGT1A8 (UDP glucuronosyltransferase family 1 member A8): (group enriched, 19.8 nTPM)
- UPK1A (uroplakin 1A): (cancer enriched, 20.7 nTPM)
- UPK1B (uroplakin 1B): (cancer enhanced, 251.9 nTPM)
- UPK2 (uroplakin 2): (cancer enhanced, 35.8 nTPM)
- UPK3BL2 (uroplakin 3B like 2): (group enriched, 2.7 nTPM)
- VCAM1 (vascular cell adhesion molecule 1): (cancer enhanced, 34.3 nTPM)
- VGLL1 (vestigial like family member 1): (cancer enhanced, 83.9 nTPM)
- XAGE3 (X antigen family member 3): (group enriched, 2.5 nTPM)
- XKR3 (XK related 3): (group enriched, 2.0 nTPM)

Gene class: Elevated expression in Bladder cancer (cell line group)
